Organism: Homo sapiens
Source: Harmonizome dataset HMDB Metabolites of Enzymes
Set type: metabolite
Association: protein-metabolite associations by manual literature curation
Measurement: association by literature curation

Genes (34):
APOA1, APOA4, APOA5, APOB, APOC3, APOE, CD36, CEL, CES1, CETP, CPT1A, CPT1B, CPT2, DGAT1, DGAT2, LIPA, LIPC, LIPE, LIPF, LIPG, LPL, MGLL, MOGAT1, MOGAT2, MOGAT3,
MTTP, P4HB, PLB1, PNLIP, PNLIPRP1, PNLIPRP2, PNPLA3, PNPLA4, SLC27A1

Gene list: TG(18:4(6Z,9Z,12Z,15Z)/16:1(9Z)/22:6(4Z,7Z,10Z,13Z,16Z,19Z))
Link: http://www.hmdb.ca/metabolites/HMDB55409
